Set: GOBP_LYMPH_VESSEL_MORPHOGENESIS
Species: Homo sapiens
Database: MSigDB 2026.2.Hs, GO biological process
Description: lymph vessel morphogenesis
Exact source: GO:0036303

Members (17):
- FOXC1 (forkhead box C1)
- SVEP1 (sushi, von Willebrand factor type A, EGF and pentraxin domain containing 1)
- SOX18 (SRY-box transcription factor 18)
- PDPN (podoplanin)
- LGALS8 (galectin 8)
- BMPR2 (bone morphogenetic protein receptor type 2)
- TIE1 (tyrosine kinase with immunoglobulin like and EGF like domains 1)
- FOXC2 (forkhead box C2)
- PTPN14 (protein tyrosine phosphatase non-receptor type 14)
- ACVRL1 (activin A receptor like type 1)
- VEGFA (vascular endothelial growth factor A)
- ACVR2B (activin A receptor type 2B)
- PROX1 (prospero homeobox 1)
- VASH1 (vasohibin 1)
- MIR9-1 (microRNA 9-1)
- FLT4 (fms related receptor tyrosine kinase 4)
- CCBE1 (collagen and calcium binding EGF domains 1)
